Organism: Caenorhabditis elegans
Source: WormEnrichr library Coexpression Predicted GO Biological Process 2018
Set type: genes predicted for the term from their co-expression with genes already linked to it

Genes (56):
- cdt-1 (CDT1 Geminin-binding domain-containing protein)
- F33H2.3 (Acidic leucine-rich nuclear phosphoprotein 32-related protein 1)
- alg-2 (Protein argonaute-1)
- zen-4 (Kinesin-like protein)
- sex-1 (Steroid hormone receptor family member cnr14)
- pap-1 (Poly(A) polymerase)
- cam-1 (Tyrosine-protein kinase receptor cam-1)
- tba-1 (Tubulin alpha chain)
- ubc-3 (UBC core domain-containing protein;UBIQUITIN_CONJUGAT_2 domain-containing protein)
- asd-1 (RRM domain-containing protein)
- sdc-1 (C2H2-type domain-containing protein;Zinc finger protein sdc-1)
- mig-14 (Protein wntless homolog)
- spr-3 (Suppressor of presenilin protein 3)
- pbrm-1 (Bromo domain-containing protein;HMG box domain-containing protein)
- lsy-2 (Zinc finger protein lsy-2)
- pcn-1 (Proliferating cell nuclear antigen)
- hst-6 (Heparan-sulfate 6-O-sulfotransferase)
- top-1 (DNA topoisomerase 1)
- lin-53 (putative histone-binding protein lin-53)
- pen-2 (Gamma-secretase subunit pen-2)
- unc-37 (Transcription factor unc-37)
- tam-1 (RING-type domain-containing protein)
- his-72 (Histone H3.3 type 2)
- swan-1 (WD_REPEATS_REGION domain-containing protein)
- kle-2 (Condensin-2 complex subunit kle-2)
- hel-1 (Spliceosome RNA helicase DDX39B homolog)
- fox-1 (Sex determination protein fox-1)
- epg-2 (Ectopic P granules protein 2)
- cfz-2 (Frizzled-2)
- hcp-6 (Condensin-2 complex subunit hcp-6)
- gei-4 (BZIP domain-containing protein)
- cdk-4 (Cyclin-dependent kinase 4 homolog)
- ztf-11 (Zinc finger protein ztf-11)
- sdn-1 (Syndecan;putative syndecan)
- ham-3 (SWI/SNF chromatin-remodeling accessory subunit 1)
- coh-1 (Rad21/Rec8-like protein C-terminal eukaryotic domain-containing protein;Rad21_Rec8 domain-containing protein)
- hmg-1.2 (High mobility group protein 1.2)
- amx-1 (Lysine-specific histone demethylase 1B homolog)
- lin-66 (GATA-type domain-containing protein)
- sorf-1 (Suppressor of organelle fusion 1)
- efl-1 (E2F/DP family winged-helix DNA-binding domain-containing protein)
- rsp-2 (putative splicing factor, arginine/serine-rich 2)
- mcm-7 (DNA replication licensing factor MCM7)
- mab-20 (Semaphorin-2A)
- hlh-2 (Helix-loop-helix protein hlh-2)
- dpff-1 (Zinc finger protein dpff-1)
- eya-1 (Protein phosphatase eya-1)
- sms-2 (Phosphatidylcholine:ceramide cholinephosphotransferase 2)
- nrde-3 (Nuclear RNAi defective-3 protein)
- cyb-1 (G2/mitotic-specific cyclin-B1)
- set-1 (Histone-lysine N-methyltransferase set-1;SET domain-containing protein)
- let-418 (Protein let-418)
- tsp-21 (Tetraspanin-21)
- cdc-25.2 (M-phase inducer phosphatase;M-phase inducer phosphatase cdc-25.2)
- cdl-1 (Histone RNA hairpin-binding protein)
- mec-8 (RRM domain-containing protein)

Gene list: negative regulation of nucleic acid-templated transcription (GO:1903507)
